# North Carolina Macular Dystrophy

Organism: Homo sapiens
Source: Harmonizome dataset DisGeNET Gene-Disease Associations
Set type: disease
Association: gene-disease associations curated from genetic association studies
Measurement: genetic association by data aggregation from genome-wide association and other genetic association studies

Genes (7):
- IMPG1 (interphotoreceptor matrix proteoglycan 1)
- ABCA4 (ATP binding cassette subfamily A member 4)
- CCNC (cyclin C)
- ERG (ETS transcription factor ERG)
- IRX1 (iroquois homeobox 1)
- DNASE1 (deoxyribonuclease 1)
- PRDM13 (PR/SET domain 13)

Link: https://www.disgenet.org/browser/0/1/0/C0730294
